# cellular response to leptomycin B

Organism: Mus musculus
Source: Gene Ontology annotations
Aspect: biological process
Evidence codes: IDA direct assay; ISO sequence orthology

Any process that results in a change in state or activity of a cell (in terms of movement, secretion, enzyme production, gene expression, etc.) as a result of a leptomycin B stimulus.

Genes annotated directly (2):
- Id3 (inhibitor of DNA binding 3): acts upstream of or within, IDA PMID:23523789
- Oaz1 (ornithine decarboxylase antizyme 1): involved in, ISO

Identifier: GO:0072750
Parent terms: is a cellular response to fatty acid; is a response to leptomycin B
